DGIdb Drug Targets 2026
Organism: Homo sapiens
Source: Harmonizome
Sets of proteins targeted by drugs by data aggregation

CAL-263: PIK3CD, PIK3CG
DIETHYLSTILBESTROL DIPROPIONATE: HIF1A, ESR1
ARRY-502: PTGDR2
PH-797804: MAPK13, MAPK12, MAPK11, MAPK14, ROCK2
HYDROXOCOBALAMIN: MMUT
  A cobalamin that has formula C62H89CoN13O15P. (Chemical Entities of Biological Interest Ontology, CHEBI_27786)
PANCREATIC POLYPEPTIDE: NPFFR2, NPFFR1, NPY4R, NPY5R
TALACTOFERRIN ALFA: LTF
COMPOUND 31 [PMID: 31259550]: CCR4
[BPA1,ILE13]MOTILIN (HUMAN): MLNR
EPINASTINE HYDROCHLORIDE: HRH1
INSULIN, PROTAMINE ZINC: INSR
Α-CGRP: CALCR
RODATRISTAT: TPH2, TPH1
RESOLVIN D1: GPR32, FPR2
  A very long-chain fatty acid that has formula C22H32O5. (Chemical Entities of Biological Interest Ontology, CHEBI_81564)
BREMELANOTIDE: MC1R, MC4R, MC5R, MC3R
CMB-401: MUC1
APILIMOD DIMESYLATE CAPSULE: PIK3CA
PRALNACASAN: CASP1
FROVATRIPTAN SUCCINATE: HTR1D, HTR1B
FARNESYL DIPHOSPHATE: LPAR4, LPAR5, MVK, LPAR2, LPAR3
  A farnesyl phosphate that has formula C15H28O7P2. (Chemical Entities of Biological Interest Ontology, CHEBI_50277)
SIMEPREVIR: IFNL4, IFNL3
METOPRINE: HNMT, PDF, NFE2L2
ATX-101: PCNA
COMPOUND 42 [PMID: 17574411]: HMGCR
DEGARELIX: GNRHR
COMPOUND 15B [PMID: 18334293]: CAMK2D
TAK-593: PDGFRB, PDGFRA, FLT4, FLT1, KDR
CHORIONIC SOMATOMAMMOTROPIN HORMONE-LIKE 1: PRLR
IFENPRODIL: MTOR, DRD1
GSK-958108: HTR1A
